Organism: Mus musculus
Source: miEAA, NPInter mature

microRNAs (1):
- mmu-miR-345-3p

microRNA set: B230380D07Rik
